Organism: Homo sapiens
Source: Enrichr library PFOCR Pathways 2023
Set type: genes read from a pathway figure of a published paper
Resource: https://pfocr.wikipathways.org/

Genes (12):
- APC (APC regulator of Wnt signaling pathway)
- ATR (ATR checkpoint kinase)
- BRCA1 (BRCA1 DNA repair associated)
- CDC14B (cell division cycle 14B)
- CDH1 (cadherin 1)
- MRE11 (MRE11 double strand break repair nuclease)
- RAD50 (RAD50 double strand break repair protein)
- RAD51 (RAD51 recombinase)
- RIF1 (replication timing regulatory factor 1)
- RNF168 (ring finger protein 168)
- RNF8 (ring finger protein 8)
- USP1 (ubiquitin specific peptidase 1)

Gene set: PMC5472795 F8
Study: PMC5472795
